# complex cortical dysplasia with other brain malformations

Organism: Xenopus tropicalis
Source: Alliance of Genome Resources disease annotations
Evidence codes: IEA electronic annotation

A brain disease characterized by aberrant neuronal migration and disturbed axonal guidance resulting in variable brain malformations.

Associated genes (6):
- hcn1 (hyperpolarization activated cyclic nucleotide gated potassium channel 1): marker via orthology, IEA based on Hcn1 (Rno)
- foxp1 (forkhead box P1): marker via orthology, IEA based on FOXP1 (Hsa)
- six3 (SIX homeobox 3): implicated via orthology, IEA based on SIX3 (Hsa)
- dmrta2 (DMRT like family A2): implicated via orthology, IEA based on DMRTA2 (Hsa)
- pten (phosphatase and tensin homolog): implicated via orthology, IEA based on PTEN (Hsa)
- emx2 (empty spiracles homeobox 2): implicated via orthology, IEA based on EMX2 (Hsa)

Further genes annotated to more specific terms (260):
aars1 aars2 acta1 acta2 acta4 actb actc1 actg1 adarb1 adgrg1 ankle2 apc2 arf1 arfgef2 arx asns aspm atp1a2 atr auts2 b3galnt2 b4gat1 blm bmp4 brwd3
bub1 bub1b camsap1 cars1 cask ccdc32 cdk14 cdk15 cdk18 cdk4 cdk5 cdk5r1 cdk5r2 cdk5rap2 cdk6 cenatac cenpe cenpf cenpt cep135 cep152 cep57 cep85l chd3 chka
chkb cit ckap2l col4a1 col4a2 copb1 copb2 cox7b crppa csnk1d csnk1e ctnna2 ctu2 dag1 dcx dhx37 diaph1 diaph2 diaph3 dnmt3a dohh donson dph1 dtymk dync1i2
dync2h1 eftud2 eif2s3 eif5a2 ermard esco2 etnk1 exoc7 exosc1 fam20c fig4 fkrp fktn flna flvcr1 fmo4l gemin4 gmppb gon4l gon7 gtf3c3 hic1 hmgb3 huwe1 ier3ip1
ifng igf1 kat6a katnb1 kcna4 kif11 kif14 kif20b kif26a kif2a kif5c knl1 lage3 lamb1 large1 lmnb1 lmnb2 LOC100489802 LOC100497157 macf1 mad1l1 mad2l1 manf map1b mapkbp1
mcph1 med17 meis2 mfsd2a MGC75582 MGC89056 mmp9.2 mnt msmo1 mtor mycn nans nars1 ncapd2 ncapd3 ncaph nde1 ndel1 nedd4l nhej1 nos1 nos2 nos3 nsd1 nsdhl
nsmce2 nudc nup107 nup133 nup37 ocln odf2 osgep pafah1b1 pcnt pdcd6ip phc1 phgdh pidd1 plaa plekhg2 plk4 pnkp pomgnt1 pomgnt2 pomk pomt1 pomt2 ppil1 ppp1r15b
prune1 psat1 psmb1 ptpmt1 pus7 rab18 rab3gap1 rab3gap2 rad50 rbbp8 reln rheb rhebl1 rpl10 rrp7a rttn rxylt1 sars1 sass6 sass6l slc1a4 slc25a19 slc9a6 slf2 smc5
smpd4 spop stambp stil strada tbc1d20 tcp10l2 tmtc3 tmx2 tp53rk tp73 tprkb trappc14 trio trip13 trmt10a tsc1 tsc2 tti1 tuba1al tuba1b tuba1c tuba1cl tuba1cl.3 tuba1l
tuba4a tuba5 tuba8 tubal3 tubb tubb1 tubb2b tubb3 tubb4a tubb4b tubb6 tubg1 tubgcp2 tubgcp4 tubgcp6 ube3b vps13a vps13b vps13c wars1 wdfy3 wdfy4 wdr4 wdr62 wdr73
wdr75 wdr81 wls xrcc4 yipf5 yrdc ywhae zeb2 zic3 znf335

Identifier: DOID:0090131
Synonyms: CDCBM; cerebral cortical dysplasia; cerebral cortical dysplasias; Cortical Development Malformation; Cortical Dysplasia; Cortical Dysplasias
Parent terms: is a Nervous System Malformations; is a brain disease
Child terms with annotated genes: complex cortical dysplasia with other brain malformations 9 (1); complex cortical dysplasia with other brain malformations 12 (1); complex cortical dysplasia with other brain malformations 11 (1); complex cortical dysplasia with other brain malformations 10 (1); complex cortical dysplasia with other brain malformations 14A (1); complex cortical dysplasia with other brain malformations 14B (1); complex cortical dysplasia with other brain malformations 15 (1); complex cortical dysplasia with other brain malformations 7 (8); complex cortical dysplasia with other brain malformations 2 (1); complex cortical dysplasia with other brain malformations 3 (1); complex cortical dysplasia with other brain malformations 5 (1); complex cortical dysplasia with other brain malformations 6 (1); complex cortical dysplasia with other brain malformations 1 (7); complex cortical dysplasia with other brain malformations 4 (1); CK syndrome (1); Malformations of Cortical Development, Group III (16); Malformations of Cortical Development, Group II (69); Malformations of Cortical Development, Group I (192)
